3-demethylubiquinol 3-O-methyltransferase activity
Aspergillus nidulans FGSC A4, Gene Ontology annotations

Catalysis of the reaction: a 3-demethylubiquinol + S-adenosyl-L-methionine = a ubiquinol + S-adenosyl-L-homocysteine + H+.

Identifier: GO:0061542
Synonyms: 3-demethylubiquinol-n 3-O-methyltransferase activity
Parent terms: is a O-methyltransferase activity; is a S-adenosylmethionine-dependent methyltransferase activity
Aspect: molecular function
Evidence codes: IEA electronic annotation

Genes annotated directly (1):
- ANIA_01999 (3-demethylubiquinone-9 3-methyltransferase): enables, IEA
